# PMC7457273-13148 2020 916 MOESM5 ESM.xlsx-co-up APOE4-N FUS-SYMBOL

Organism: Homo sapiens
Source: Enrichr library Rummagene signatures
Set type: gene sets mined from supplementary tables of open-access papers
Resource: https://rummagene.com/

Labelled up (268):
CCDC160, AZGP1, KLRK1, CST7, CAPN3, COBL, CTSW, SMIM22, ZNF483, NFE2, C1QTNF1, TACR3, ARRDC2, GABRQ, HCAR3, IGFL3, CNTNAP4, IRF8, LONRF3, BCL6B, AKR1C2, RRAD, CHN2, IGF2, CLDN7,
SIGLEC24P, SPN, LIN28A, SCEL, TTLL11, CLDN11, TBX15, SLCO1A2, H2AC8, NGFR, CLCA4, JMJD6, LMNTD1, OSM, CD48, MYOM3, PLEKHG6, SLC5A11, STAT5A, SIGLEC1, MAB21L3, H4C12, GJB1, H4C1, RUNX3,
PGR, GBP3, SLAMF6, CLEC7A, GBP2, NIPAL4, G0S2, GPR4, H2AC4, FOXL1, NKX6-2, OIT3, CCL2, H2BC11, MLKL, HSPB7, IGFL2, CPQ, CRYBA1, P2RX7, MACC1, ANGPT2, PLPP2, H4C15, LRP2,
EMILIN2, ADAM12, GCGR, ADARB2, H4C2, CRISPLD2, DCDC2C, FYB1, LLGL2, GBP1, PLCXD2, BNC1, F10, RANBP2, A4GALT, H4C16, FHDC1, CILP, ZFP36, TAL2, RASGRP3, MYO18A, P2RY14, CNDP1, GALNT6,
WWTR1, NPNT, TMEM119, OTUD7A, TMC8, UPB1, TMCC3, CR1L, SOX10, IGFL4, GPRC5A, H4C9, KLHL32, KCNE4, NUP210L, ABCC2, KCNJ2, VGLL3, GAB2, LRG1, POU2F3, AKR1C1, FOXF1, ADRA2B, ARHGEF37,
PTPN22, PLD1, POFUT4, H4C4, HAVCR1, NR4A2, TMEM200B, LGR5, H4C5, CD96, PTAFR, CD68, NOS3, AOAH, H4C6, STPG2, SMN1, CHST9, SLC6A12, MMP2, IL10RA, ERBB3, DNAJC22, SGCA, SPOCK3,
CLCN1, CXCR2, LRRC32, H2BC5, NPC1L1, ZNF683, ITGA10, ADAMTSL3, AKR1C3, ACAN, BEST1, TNFSF14, GLRA1, ACMSD, FRZB, SGMS2, GBX1, MATN1, ZDHHC11B, APOD, GJA4, ALOX5AP, H4C14, GAB4, IRS4,
SACK1E, MS4A7, IGSF6, PRRG4, TAFA4, RIPK3, TCP11L2, WDFY4, PROX1, TBX3, RAPGEF5, RNF152, SAMD4A, FNDC7, SLC26A9, AKR1C4, SEMA3E, KLRC4-KLRK1, STPG4, C3AR1, NDRG1, CR1, SIGLECL1, FGD2, HK2,
SH2D1A, CCDC169, ALOX15B, TSSK4, HEPHL1, SCIMP, FA2H, NTN1, GIPR, SERPINE3, COL8A1, SOST, SELPLG, TREM1, SPINK13, CAPN13, PTGDR2, H2BC18, H4C11, TBC1D2, CEACAM16, H4C3, RGS1, ANKRD37, C5AR1,
CD2, TNFSF8, H4C8, IRAK3, DDIT4, CPVL, CEP295NL, KLHL33, TSACC, HHIP, ZNF704, SMN2, KCNH8, DSCAML1, IRAK2, MYOD1, GSDMA, DYSF, STARD8, FIGN, GMNC, BMP2, SPACDR, MFSD6, H4C13,
CCL17, ITGAX, SLC45A2, FAM13C, GPR34, BOK, VHL, PLA2G1B, FAM222A, GLIPR1L1, TMEM71, ELF4, ZDHHC11, FZD5, TEX14, COL14A1, ANO4, HCAR2

Study: PMC7457273
